Organism: Mus musculus
Source: miEAA, miRTarBase mature

microRNAs (1):
mmu-miR-5110

microRNA set: Lrrc8d
